# 3'-5' RNA helicase activity (GO:0034458)

Organism: Caenorhabditis elegans
Source: WormEnrichr library GO Molecular Function 2018
Set type: genes annotated to a Gene Ontology molecular function

Genes (11):
- ddx-15 (Pre-mRNA-splicing factor ATP-dependent RNA helicase ddx-15;RNA helicase)
- mog-5 (putative pre-mRNA-splicing factor ATP-dependent RNA helicase mog-5)
- smgl-2 (ATP-dependent RNA helicase DHX34)
- rha-2 (Putative ATP-dependent RNA helicase rha-2)
- rha-1 (ATP-dependent RNA helicase A;RNA helicase)
- mog-1 (putative pre-mRNA-splicing factor ATP-dependent RNA helicase mog-1)
- Y108F1.5 (Helicase-associated domain-containing protein)
- ddx-35 (putative ATP-dependent RNA helicase DHX35 homolog)
- let-355 (RNA helicase)
- ythc-2 (putative ATP-dependent RNA helicase spindle-E)
- mog-4 (putative pre-mRNA-splicing factor ATP-dependent RNA helicase mog-4)
